# PRAME

Organism: Homo sapiens
Source: Enrichr library BioPlex 2017
Set type: proteins that physically interact with the named protein or belong to its complex
Resource: http://bioplex.hms.harvard.edu/

Genes (13):
FOXD4, FSCN3, MLST8, GATD1, QTRT1, AZIN2, DAAM2, SIRT6, IFT81, EEF1D, CUL2, ZNF562, NPY2R
